# YDJC

Organism: Homo sapiens
Source: miEAA, NPInter mature

microRNAs (28):
hsa-miR-1294 hsa-miR-1913 hsa-miR-193b-3p hsa-miR-19a-3p hsa-miR-25-3p hsa-miR-28-3p hsa-miR-302b-3p hsa-miR-3184-3p hsa-miR-3184-5p hsa-miR-324-3p hsa-miR-329-3p hsa-miR-33a-3p hsa-miR-33b-3p hsa-miR-362-3p hsa-miR-363-5p hsa-miR-367-3p hsa-miR-423-3p hsa-miR-423-5p hsa-miR-4286 hsa-miR-488-3p hsa-miR-593-3p hsa-miR-603 hsa-miR-615-3p hsa-miR-7-2-3p hsa-miR-760
hsa-miR-877-3p hsa-miR-92a-1-5p hsa-miR-92b-3p
